response to nematicide
Caenorhabditis elegans, Gene Ontology annotations

Any process that results in a change in state or activity of a cell or an organism (in terms of movement, secretion, enzyme production, gene expression, etc.) as a result of a nematicide stimulus. Nematicides are chemicals used to kill nematodes.

Identifier: GO:0093002
Synonyms: response to antihelmintic; response to nematocide
Parent terms: is a response to toxic substance
Aspect: biological process
Evidence codes: IEP expression pattern; IMP mutant phenotype; TAS traceable author statement

Genes annotated directly (11):
- kgb-1 (GLH-binding kinase 1): involved in, IMP (has input UniProtKB:R4I3J1; has input UniProtKB:S5VRK7) PMID:15256590
- nsy-1 (Mitogen-activated protein kinase kinase kinase nsy-1;mitogen-activated protein kinase kinase kinase): involved in, TAS (has input UniProtKB:R4I3J1) PMID:15256590
- pgp-1 (Multidrug resistance protein pgp-1): involved in, IEP PMID:25516824
- pgp-12 (P-GlycoProtein related): involved in, IEP PMID:25516824
- pgp-14 (P-glycoprotein 14): involved in, IEP PMID:25516824
- pgp-5 (P-GlycoProtein related): involved in, IEP PMID:25516824
- pgp-6 (P-GlycoProtein related): involved in, IEP PMID:25516824
- pmk-1 (Mitogen-activated protein kinase pmk-1): involved in, IMP (has input UniProtKB:R4I3J1; has input UniProtKB:S5VRK7) PMID:15256590
- sek-1 (Dual specificity mitogen-activated protein kinase kinase sek-1): involved in, IMP (has input UniProtKB:R4I3J1; has input UniProtKB:S5VRK7) PMID:15256590
- ttm-1 (Zinc transporter ttm-1): involved in, IMP (has input UniProtKB:R4I3J1) PMID:15256590
- ttm-2 (Protein ttm-2): involved in, IMP (has input UniProtKB:R4I3J1) PMID:15256590
